# Neurodegenerative diseases

Organism: Homo sapiens
Source: miEAA, MNDR precursor

microRNAs (459):
hsa-mir-324, hsa-mir-552, hsa-mir-589, hsa-mir-1299, hsa-mir-30d, hsa-mir-188, hsa-mir-1249, hsa-mir-514a-1, hsa-mir-520f, hsa-mir-9-2, hsa-mir-550b-1, hsa-mir-208a, hsa-mir-378a, hsa-mir-593, hsa-mir-561, hsa-mir-1302-3, hsa-mir-28, hsa-mir-495, hsa-mir-193b, hsa-mir-1293, hsa-mir-135a-2, hsa-mir-328, hsa-let-7i, hsa-let-7g, hsa-mir-132,
hsa-mir-654, hsa-mir-511, hsa-mir-130a, hsa-mir-30e, hsa-mir-215, hsa-mir-302c, hsa-mir-520a, hsa-mir-125b-2, hsa-mir-515-2, hsa-mir-659, hsa-mir-3186, hsa-mir-16-2, hsa-mir-711, hsa-mir-1-1, hsa-let-7e, hsa-mir-1305, hsa-mir-222, hsa-mir-378e, hsa-mir-452, hsa-mir-3151, hsa-mir-1286, hsa-mir-145, hsa-mir-320d-1, hsa-mir-518c, hsa-mir-199a-2,
hsa-mir-1258, hsa-mir-7-1, hsa-mir-33a, hsa-mir-1302-5, hsa-mir-515-1, hsa-mir-186, hsa-mir-30c-2, hsa-mir-301b, hsa-mir-34c, hsa-mir-151a, hsa-mir-183, hsa-mir-505, hsa-mir-370, hsa-mir-873, hsa-mir-519d, hsa-mir-191, hsa-mir-517c, hsa-mir-302a, hsa-mir-96, hsa-mir-1303, hsa-mir-16-1, hsa-mir-378d-2, hsa-mir-548d-1, hsa-mir-1247, hsa-mir-378d-1,
hsa-mir-320c-2, hsa-mir-202, hsa-mir-15b, hsa-mir-1323, hsa-mir-517a, hsa-mir-329-1, hsa-mir-766, hsa-mir-9-1, hsa-mir-488, hsa-mir-223, hsa-mir-518a-2, hsa-mir-143, hsa-mir-663a, hsa-mir-302f, hsa-mir-363, hsa-mir-134, hsa-mir-1302-8, hsa-mir-218-1, hsa-mir-2110, hsa-mir-1236, hsa-mir-4257, hsa-mir-1183, hsa-mir-337, hsa-mir-520g, hsa-mir-301a,
hsa-mir-138-2, hsa-mir-499b, hsa-mir-1290, hsa-mir-19a, hsa-mir-1260a, hsa-mir-548a-2, hsa-let-7d, hsa-mir-29b-2, hsa-mir-208b, hsa-mir-92a-1, hsa-mir-3196, hsa-mir-598, hsa-mir-1296, hsa-mir-371a, hsa-mir-367, hsa-mir-320d-2, hsa-mir-153-2, hsa-mir-130b, hsa-mir-499a, hsa-mir-1302-6, hsa-mir-655, hsa-mir-550a-3, hsa-mir-17, hsa-mir-95, hsa-mir-1229,
hsa-mir-151b, hsa-mir-513b, hsa-mir-409, hsa-mir-29a, hsa-mir-1207, hsa-mir-383, hsa-mir-29c, hsa-mir-212, hsa-mir-3130-1, hsa-mir-1227, hsa-mir-23b, hsa-mir-433, hsa-mir-874, hsa-mir-101-1, hsa-mir-99a, hsa-mir-193a, hsa-mir-133a-1, hsa-mir-378g, hsa-mir-200b, hsa-mir-196a-2, hsa-mir-378c, hsa-mir-365b, hsa-let-7a-1, hsa-mir-941-3, hsa-mir-24-1,
hsa-mir-514a-2, hsa-mir-615, hsa-mir-518a-1, hsa-mir-503, hsa-mir-619, hsa-mir-526a-2, hsa-mir-378i, hsa-mir-660, hsa-mir-10b, hsa-mir-149, hsa-mir-519c, hsa-mir-340, hsa-mir-181c, hsa-mir-154, hsa-mir-221, hsa-mir-497, hsa-mir-199a-1, hsa-mir-216a, hsa-mir-1233-2, hsa-mir-26a-1, hsa-mir-373, hsa-mir-216b, hsa-mir-574, hsa-mir-1231, hsa-mir-320e,
hsa-mir-548a-3, hsa-mir-299, hsa-mir-103a-2, hsa-mir-199b, hsa-mir-652, hsa-mir-135a-1, hsa-mir-181a-2, hsa-mir-542, hsa-mir-513c, hsa-mir-1469, hsa-mir-518f, hsa-mir-1180, hsa-mir-374b, hsa-mir-124-3, hsa-mir-103b-2, hsa-mir-522, hsa-mir-320b-1, hsa-mir-335, hsa-mir-550b-2, hsa-mir-135b, hsa-mir-192, hsa-mir-642b, hsa-mir-500a, hsa-let-7b, hsa-mir-378b,
hsa-mir-92b, hsa-mir-302d, hsa-mir-378h, hsa-mir-885, hsa-mir-628, hsa-mir-1302-1, hsa-mir-625, hsa-mir-20b, hsa-mir-570, hsa-mir-629, hsa-let-7f-2, hsa-mir-197, hsa-mir-449b, hsa-mir-376b, hsa-mir-1266, hsa-mir-382, hsa-mir-105-2, hsa-mir-153-1, hsa-mir-1233-1, hsa-mir-372, hsa-mir-663b, hsa-mir-18b, hsa-mir-25, hsa-mir-4306, hsa-mir-516a-2,
hsa-mir-361, hsa-mir-330, hsa-mir-577, hsa-mir-500b, hsa-mir-520c, hsa-mir-29b-1, hsa-mir-346, hsa-mir-302b, hsa-mir-139, hsa-mir-33b, hsa-mir-379, hsa-mir-27a, hsa-mir-548b, hsa-mir-487b, hsa-mir-516a-1, hsa-mir-526a-1, hsa-mir-510, hsa-mir-671, hsa-mir-19b-1, hsa-mir-767, hsa-mir-124-1, hsa-mir-128-2, hsa-mir-539, hsa-mir-128-1, hsa-mir-376a-1,
hsa-mir-491, hsa-mir-7-2, hsa-mir-101-2, hsa-mir-362, hsa-mir-26b, hsa-mir-21, hsa-mir-127, hsa-mir-769, hsa-mir-624, hsa-mir-550a-1, hsa-mir-323a, hsa-mir-23a, hsa-mir-1909, hsa-mir-509-1, hsa-let-7f-1, hsa-mir-182, hsa-mir-489, hsa-mir-3179-2, hsa-mir-194-1, hsa-mir-451b, hsa-mir-3179-3, hsa-mir-1915, hsa-mir-493, hsa-mir-3179-1, hsa-mir-455,
hsa-mir-519a-2, hsa-mir-106a, hsa-mir-1275, hsa-mir-1285-2, hsa-mir-1271, hsa-mir-93, hsa-mir-211, hsa-mir-642a, hsa-mir-616, hsa-mir-548c, hsa-mir-545, hsa-mir-2861, hsa-mir-521-1, hsa-mir-526b, hsa-mir-532, hsa-mir-144, hsa-mir-513a-1, hsa-mir-181b-2, hsa-mir-376a-2, hsa-mir-103b-1, hsa-mir-450a-2, hsa-mir-124-2, hsa-mir-148b, hsa-mir-194-2, hsa-mir-708,
hsa-mir-224, hsa-mir-9-3, hsa-mir-1827, hsa-mir-129-2, hsa-mir-146a, hsa-mir-31, hsa-mir-675, hsa-mir-200a, hsa-mir-32, hsa-mir-122, hsa-mir-513a-2, hsa-mir-508, hsa-mir-218-2, hsa-mir-509-3, hsa-mir-494, hsa-mir-518e, hsa-mir-627, hsa-mir-424, hsa-mir-365a, hsa-mir-331, hsa-mir-181a-1, hsa-mir-636, hsa-mir-148a, hsa-mir-1-2, hsa-mir-1322,
hsa-mir-423, hsa-mir-605, hsa-mir-19b-2, hsa-mir-483, hsa-mir-320b-2, hsa-mir-758, hsa-mir-548a-1, hsa-mir-942, hsa-mir-2355, hsa-mir-381, hsa-mir-138-1, hsa-mir-26a-2, hsa-mir-296, hsa-mir-378f, hsa-mir-519b, hsa-mir-200c, hsa-mir-196b, hsa-mir-125b-1, hsa-mir-582, hsa-mir-1234, hsa-mir-18a, hsa-mir-548d-2, hsa-mir-10a, hsa-mir-668, hsa-mir-1273c,
hsa-mir-30a, hsa-mir-941-4, hsa-mir-516b-2, hsa-mir-3940, hsa-mir-509-2, hsa-mir-181b-1, hsa-mir-718, hsa-mir-22, hsa-mir-1287, hsa-mir-584, hsa-mir-519a-1, hsa-mir-1302-4, hsa-mir-516b-1, hsa-mir-1301, hsa-mir-1245b, hsa-mir-1228, hsa-mir-190a, hsa-mir-512-1, hsa-mir-92a-2, hsa-mir-339, hsa-mir-1181, hsa-let-7a-3, hsa-mir-1285-1, hsa-mir-27b, hsa-mir-369,
hsa-let-7c, hsa-mir-376c, hsa-mir-140, hsa-mir-519e, hsa-mir-514a-3, hsa-mir-187, hsa-mir-501, hsa-mir-129-1, hsa-mir-520d, hsa-mir-504, hsa-mir-450a-1, hsa-mir-142, hsa-mir-490, hsa-mir-338, hsa-mir-103a-1, hsa-mir-431, hsa-mir-523, hsa-mir-506, hsa-mir-7-3, hsa-mir-487a, hsa-mir-941-1, hsa-mir-105-1, hsa-mir-374a, hsa-mir-1302-7, hsa-mir-125a,
hsa-mir-744, hsa-mir-98, hsa-mir-185, hsa-mir-126, hsa-mir-141, hsa-mir-30b, hsa-mir-34a, hsa-mir-99b, hsa-mir-20a, hsa-let-7a-2, hsa-mir-136, hsa-mir-454, hsa-mir-345, hsa-mir-525, hsa-mir-196a-1, hsa-mir-24-2, hsa-mir-1471, hsa-mir-342, hsa-mir-512-2, hsa-mir-205, hsa-mir-34b, hsa-mir-214, hsa-mir-15a, hsa-mir-1202, hsa-mir-106b,
hsa-mir-502, hsa-mir-449c, hsa-mir-329-2, hsa-mir-377, hsa-mir-133a-2, hsa-mir-485, hsa-mir-152, hsa-mir-204, hsa-mir-195, hsa-mir-1302-2, hsa-mir-146b, hsa-mir-524, hsa-mir-432, hsa-mir-210, hsa-mir-323b, hsa-mir-410, hsa-mir-450b, hsa-mir-320c-1, hsa-mir-521-2, hsa-mir-1224, hsa-mir-590, hsa-mir-425, hsa-mir-1246, hsa-mir-1245a, hsa-mir-100,
hsa-mir-1256, hsa-mir-550a-2, hsa-mir-3130-2, hsa-mir-1179, hsa-mir-181d, hsa-mir-411, hsa-mir-150, hsa-mir-30c-1, hsa-mir-155
